# beta-catenin destruction complex assembly

Organism: Mus musculus
Source: Gene Ontology annotations
Aspect: biological process
Evidence codes: IEA electronic annotation; ISO sequence orthology

The aggregation, arrangement and bonding together of a set of components to form a beta-catenin destruction complex.

Genes annotated directly (1):
- Axin1 (axin 1): involved in, IEA; ISO

Identifier: GO:1904885
Synonyms: APC-Axin-1-beta-catenin complex assembly; APC-Axin-1-beta-catenin complex formation; Axin-APC-beta-catenin-GSK3B complex assembly; Axin-APC-beta-catenin-GSK3B complex formation; BDC assembly; BDC formation
Parent terms: is a protein-containing complex assembly
